PMC3759750 F2
Homo sapiens, Enrichr library PFOCR Pathways 2023

Study: PMC3759750
Set type: genes read from a pathway figure of a published paper
Resource: https://pfocr.wikipathways.org/

Genes (10):
BID, CASP9, ATF6, BAX, CASP12, ATF4, CASP3, EDEM1, XBP1, TRAF2
